Organism: Danio rerio
Source: FishEnrichr library Phenotype GeneRIF Predicted zscore
Set type: genes predicted for the term from their co-expression with genes already linked to it

Genes (78):
csad ctcf etv4 metap2b sae1 akt2 bms1 fbn3 rbmx cyp26a1 plxnb2a.1 dld rad21a fgf3 ptch2 dlc ybx1 nog1 her1 ctnna1 cdh2 yap1 gli2b cers2b fgfr1a
wls mttp ephb4a alcamb id1 znf503 foxa3 ror2 gfpt1 sec31a dvl2 jam3b gli2a krt8 gspt1l ajuba nucleolin gata6 rock2a akap12b sfrp1a dusp6 fzd7a ism1 vclb
fzd2 efnb2b pes1 gpc4 fbl lama1 col18a1a fzd7b lamb1a snai1a panx1a arf1 pard6gb smarca4a cemip2 smo foxc1a hmcn2 gata5 ephb4b frem1b igf2bp1 amotl2a lfng elavl1a
nrarpa boc plod1a

Set: Wnt signaling pathway, planar cell polarity pathway
